Relations of Homo sapiens ATP6V0D1 in curated interaction databases, through Pathway Commons

ATP6V0D1 interacts with A2M (IntAct) [PMID 17174955]; ACSL4 (IntAct/BioGRID) [PMID 28514442, 33961781]; ACTB (IntAct) [PMID 17174955]; ADGRL1 (IntAct/BioGRID) [PMID 28514442]; ADRB2 (IntAct/BioGRID) [PMID 28298427]; AHCY (IntAct) [PMID 28877994]; ALPP (IntAct) [PMID 17174955]; ANLN (BioGRID) [PMID 31586073]; APOD (IntAct) [PMID 17174955]; ARL8B (IntAct) [PMID 17174955]; ASAH1 (IntAct) [PMID 17174955]; ATG2A (IntAct) [PMID 31412244]; ATP1A1 (BioGRID) [PMID 26344197]; ATP1A2 (BioGRID) [PMID 26344197]; ATP1A3 (BioGRID) [PMID 26344197]; ATP1B3 (BioGRID) [PMID 26344197]; ATP5F1A (IntAct/BioGRID) [PMID 17174955, 26344197]; ATP5F1B (IntAct/BioGRID) [PMID 17174955, 26344197]; ATP5F1C (BioGRID) [PMID 26344197]; ATP5F1D (BioGRID) [PMID 26344197]; ATP5PB (BioGRID) [PMID 26344197]; ATP5PO (BioGRID) [PMID 26344197]; ATP6AP1 (IntAct/BioGRID) [PMID 28514442, 33961781, 35271311]; ATP6AP2 (IntAct/BioGRID) [PMID 26186194, 26496610, 28514442, 33961781, 35271311]; ATP6V0A1 (IntAct/BioGRID) [PMID 26344197, 28514442, 33961781, 35271311].
ATP6V0D1 interacts with ATP6V0A2 (IntAct/BioGRID) [PMID 28514442, 33961781, 35271311]; ATP6V0A4 (BioGRID) [PMID 33961781]; ATP6V0C (IntAct/BioGRID) [PMID 28514442, 33961781, 35271311]; ATP6V0D2 (IntAct/BioGRID) [PMID 28514442, 33961781]; ATP6V1A (IntAct/BioGRID) [PMID 17174955, 26344197, 35271311, 35831314]; ATP6V1B1 (BioGRID) [PMID 21674799, 26186194]; ATP6V1B2 (IntAct/DIP/BioGRID) [PMID 17174955, 25567906, 26344197, 35271311, 35831314]; ATP6V1C1 (BioGRID) [PMID 35271311]; ATP6V1D (IntAct/BioGRID) [PMID 26344197, 28514442, 35271311]; ATP6V1E1 (BioGRID) [PMID 35271311]; ATP6V1F (IntAct/BioGRID) [PMID 28514442, 33961781, 35271311]; ATP6V1G1 (BioGRID) [PMID 35271311]; ATP6V1H (BioGRID) [PMID 26344197, 35271311]; ATXN1 (IntAct/BioGRID/HPRD) [PMID 16713569, 32814053]; AZU1 (IntAct) [PMID 17174955]; B3GNT2 (IntAct/BioGRID) [PMID 28514442, 33961781]; BCAR1 (IntAct) [PMID 28007913]; BIRC3 (BioGRID) [PMID 30948266]; C9orf78 (BioGRID) [PMID 35241646]; CALCOCO2 (BioGRID) [PMID 33545068]; CAPN6 (IntAct) [PMID 17174955]; CBX1 (IntAct/BioGRID) [PMID 26496610]; CCDC115 (IntAct/BioGRID) [PMID 28514442, 33961781]; CD177 (IntAct) [PMID 21193407]; CDK1 (IntAct/BioGRID) [PMID 26496610].
ATP6V0D1 interacts with CFTR (IntAct) [PMID 36012204]; CHMP4B (IntAct/BioGRID) [PMID 26496610]; CKMT1A (IntAct) [PMID 17174955]; CKMT1B (IntAct) [PMID 17174955]; CLTC (IntAct/BioGRID) [PMID 26496610]; COPS5 (BioGRID) [PMID 31950832]; CTSG (IntAct) [PMID 17174955]; CTTN (IntAct) [PMID 28877994]; CUL4A (IntAct/BioGRID) [PMID 28514442, 33961781]; CYB5R3 (BioGRID) [PMID 31536960]; CYP11A1 (IntAct) [PMID 17174955]; CYP19A1 (IntAct) [PMID 17174955]; DDOST (IntAct) [PMID 17174955]; DDX24 (BioGRID) [PMID 35831314]; DHCR24 (IntAct/BioGRID) [PMID 28514442, 33961781]; DLST (IntAct) [PMID 17174955]; DMRT3 (IntAct/BioGRID) [PMID 32296183]; ECT2 (BioGRID) [PMID 31586073]; EIF3A (BioGRID) [PMID 26344197]; EIF3B (BioGRID) [PMID 26344197]; EMC1 (BioGRID) [PMID 27342126]; ENG (IntAct/BioGRID) [PMID 31540324]; ENPP1 (IntAct/BioGRID) [PMID 28514442, 33961781]; ERC1 (BioGRID) [PMID 22939629]; ESR1 (IntAct/BioGRID) [PMID 31527615].
ATP6V0D1 interacts with ESR2 (BioGRID) [PMID 29509190]; FAM210B (IntAct/BioGRID) [PMID 28514442, 33961781]; FNTB (BioGRID) [PMID 35831314]; GABARAPL2 (BioGRID) [PMID 29149599]; GAPDH (IntAct) [PMID 17174955]; GATA1 (IntAct/BioGRID) [PMID 27107012]; GBA1 (IntAct) [PMID 17174955]; GLB1 (IntAct) [PMID 17174955]; GNB2 (BioGRID) [PMID 26344197]; GOLT1B (IntAct/BioGRID) [PMID 26496610]; GUSB (IntAct) [PMID 17174955]; HADHB (BioGRID) [PMID 31536960]; HK1 (BioGRID) [PMID 31536960]; HNF4A (BIND) [PMID 14988562]; HSPA5 (IntAct) [PMID 17174955]; HSPA8 (BioGRID) [PMID 32687490]; HSPD1 (IntAct) [PMID 17174955]; HTT (IntAct) [PMID 32814053]; IHO1 (IntAct/BioGRID) [PMID 27107012]; IKBIP (IntAct/BioGRID) [PMID 28514442]; IKZF3 (IntAct/BioGRID) [PMID 27107012]; INPPL1 (IntAct/BioGRID) [PMID 28514442, 33961781]; KIAA2013 (IntAct/BioGRID) [PMID 28514442, 33961781]; KIF14 (BioGRID) [PMID 31586073]; L1TD1 (IntAct) [PMID 25702638].
ATP6V0D1 interacts with LAMP1 (BioGRID) [PMID 35271311]; LAMTOR1 (DIP) [PMID 25567906]; LAMTOR2 (IntAct/DIP/BioGRID) [PMID 25567906, 35271311, 35831314]; LAMTOR3 (IntAct) [PMID 25561175]; LEPR (IntAct/BioGRID) [PMID 28514442, 33961781]; LETM1 (IntAct/BioGRID) [PMID 28514442]; LIG4 (BioGRID) [PMID 22990118]; MAOA (IntAct) [PMID 17174955]; MAPT (IntAct) [PMID 26402096, 32812023]; MCAM (BioGRID) [PMID 26186194]; MFSD4B (IntAct/BioGRID) [PMID 28514442, 33961781]; MID1IP1 (IntAct/BioGRID) [PMID 28514442, 33961781]; MKRN2 (BioGRID) [PMID 32460013]; MMGT1 (BioGRID) [PMID 27342126]; MPO (IntAct) [PMID 17174955]; MTCH1 (BioGRID) [PMID 26344197]; MTCH2 (BioGRID) [PMID 26344197]; MVD (IntAct/BioGRID) [PMID 28514442, 33961781]; NAPA (IntAct) [PMID 28877994]; NAPG (IntAct) [PMID 28877994]; NCAPD3 (IntAct) [PMID 29028794]; NDUFA2 (BioGRID) [PMID 26344197]; NDUFB7 (BioGRID) [PMID 26344197]; NDUFB8 (BioGRID) [PMID 26344197]; NDUFS1 (BioGRID) [PMID 26344197].
ATP6V0D1 interacts with NDUFS4 (BioGRID) [PMID 26344197]; NDUFV1 (BioGRID) [PMID 26344197]; NPC1 (BioGRID) [PMID 33144569]; NSF (BioGRID) [PMID 26344197]; OTULIN (BioGRID) [PMID 36398858]; PAK2 (BioGRID) [PMID 35831314]; PHGDH (IntAct) [PMID 28877994]; PLEKHA4 (BioGRID) [PMID 31091453]; PLEKHA7 (IntAct) [PMID 28877994]; PRC1 (BioGRID) [PMID 31586073]; PRKAA1 (BioGRID) [PMID 35831314]; PRKAB1 (BioGRID) [PMID 35831314]; PRKN (BioGRID) [PMID 35256949, 35509820]; PRTN3 (IntAct) [PMID 17174955]; PSMD3 (BioGRID) [PMID 26344197]; PTGES2 (IntAct/BioGRID) [PMID 28514442, 33961781]; PTPN1 (IntAct/BioGRID) [PMID 26496610]; RAB2A (IntAct/BioGRID) [PMID 26344197, 26496610]; RAB5C (IntAct/BioGRID) [PMID 26496610]; RAB7A (IntAct/BioGRID) [PMID 26496610, 35271311]; RBPMS (IntAct/BioGRID) [PMID 27107012]; RDH13 (IntAct/BioGRID) [PMID 28514442]; RFWD3 (IntAct/BioGRID) [PMID 26496610]; RPA1 (BioGRID) [PMID 24332808]; RPA2 (BioGRID) [PMID 24332808].
ATP6V0D1 interacts with RPA3 (BioGRID) [PMID 24332808]; RPL5 (BioGRID) [PMID 26344197]; RPN1 (IntAct/BioGRID) [PMID 26344197, 28877994]; RPRD1B (IntAct) [PMID 28877994]; RPS16 (BioGRID) [PMID 26344197]; RPS2 (BioGRID) [PMID 26344197]; RPSA (IntAct) [PMID 28877994]; RRAGA (DIP) [PMID 25567906]; RRAGC (DIP) [PMID 25567906]; RRBP1 (IntAct) [PMID 28877994]; RSPRY1 (IntAct) [PMID 28877994]; SAFB (IntAct) [PMID 28877994]; SCARB2 (IntAct/BioGRID) [PMID 17174955, 30833792]; SCCPDH (IntAct/BioGRID) [PMID 28514442]; SDC4 (IntAct) [PMID 28877994]; SDHA (IntAct/BioGRID) [PMID 29128334]; SEC13 (IntAct) [PMID 28877994]; SEC23A (IntAct) [PMID 28877994]; SEC23B (IntAct) [PMID 28877994]; SEC24C (IntAct) [PMID 28877994]; SEH1L (IntAct) [PMID 28877994]; SEMA7A (IntAct) [PMID 28877994]; SEPHS1 (IntAct) [PMID 28877994]; SEPTIN2 (IntAct) [PMID 28877994]; SEPTIN7 (IntAct) [PMID 28877994].
ATP6V0D1 interacts with SERINC2 (BioGRID) [PMID 26186194]; SERPINH1 (IntAct) [PMID 28877994]; SET (IntAct) [PMID 28877994]; SETD1A (IntAct) [PMID 28877994]; SF1 (IntAct) [PMID 28877994]; SFPQ (IntAct) [PMID 28877994]; SGF29 (IntAct) [PMID 28877994]; SGTA (IntAct) [PMID 28877994]; SH3GL1 (IntAct) [PMID 28877994]; SH3KBP1 (IntAct) [PMID 28877994]; SHKBP1 (IntAct) [PMID 28877994]; SIPA1L3 (IntAct) [PMID 28877994]; SLBP (IntAct) [PMID 28877994]; SLC10A7 (IntAct/BioGRID) [PMID 28514442, 33961781]; SLC14A1 (BioGRID) [PMID 33961781]; SLC22A23 (IntAct/BioGRID) [PMID 28514442, 33961781]; SLC25A4 (BioGRID) [PMID 26344197]; SLC25A5 (IntAct/BioGRID) [PMID 17174955, 26344197]; SLC25A6 (IntAct/BioGRID) [PMID 17174955, 26344197]; SLC27A2 (IntAct/BioGRID) [PMID 28514442, 33961781]; SLC27A6 (IntAct/BioGRID) [PMID 28514442, 33961781]; SLC38A7 (BioGRID) [PMID 35561222]; SLC38A9 (IntAct/DIP/BioGRID) [PMID 25567906]; SMARCB1 (IntAct/BioGRID) [PMID 34591612]; SMN1 (IntAct) [PMID 28877994].
ATP6V0D1 interacts with SMN2 (IntAct) [PMID 28877994]; SMTN (IntAct) [PMID 28877994]; SNAP25 (IntAct) [PMID 30610939]; SNRNP70 (IntAct) [PMID 28877994]; SNW1 (IntAct) [PMID 28877994]; SNX19 (IntAct/BioGRID) [PMID 28514442, 33961781]; SNX25 (IntAct/BioGRID) [PMID 28514442, 33961781]; SNX9 (IntAct) [PMID 28877994]; SORBS1 (IntAct) [PMID 28877994]; SORBS2 (IntAct) [PMID 28877994]; SPINT1 (IntAct) [PMID 28877994]; SPTAN1 (IntAct) [PMID 28877994]; SPTBN1 (IntAct) [PMID 28877994]; SQSTM1 (IntAct) [PMID 28877994]; SRC (IntAct) [PMID 28877994]; SRRM2 (IntAct) [PMID 28877994]; SRRT (IntAct) [PMID 28877994]; SSR1 (IntAct/BioGRID) [PMID 26344197, 28877994]; STAU1 (BioGRID) [PMID 23125841]; STOML2 (IntAct) [PMID 28877994]; STON2 (IntAct) [PMID 28877994]; STS (IntAct) [PMID 17174955]; STX12 (BioGRID) [PMID 35271311]; TCIRG1 (IntAct/BioGRID) [PMID 28514442, 33961781]; THOC2 (IntAct/BioGRID) [PMID 26496610].
ATP6V0D1 interacts with TLE5 (IntAct/BioGRID) [PMID 27107012]; TLX3 (IntAct/BioGRID) [PMID 32296183]; TMEM185A (BioGRID) [PMID 33961781]; TMEM192 (BioGRID) [PMID 33545068]; TMEM199 (IntAct/BioGRID) [PMID 28514442, 33961781]; TMEM63B (IntAct/BioGRID) [PMID 26496610]; TMPO (IntAct/BioGRID) [PMID 26496610]; TNIP2 (BioGRID) [PMID 27609421]; TOMM22 (BioGRID) [PMID 31536960]; TOMM40 (BioGRID) [PMID 31536960]; TOMM5 (BioGRID) [PMID 31536960]; TOMM6 (BioGRID) [PMID 31536960]; TPP1 (IntAct) [PMID 17174955]; TRIM67 (BioGRID) [PMID 36215168]; TUBA3C (IntAct/BioGRID) [PMID 28514442, 33961781]; TUBA3D (IntAct) [PMID 28514442]; UBB (IntAct/BioGRID) [PMID 28514442, 33961781]; UBC (IntAct/BioGRID) [PMID 16196087, 26496610]; UQCRH (BioGRID) [PMID 26344197]; USP4 (IntAct/BioGRID) [PMID 28514442]; VAMP3 (BioGRID) [PMID 35271311]; VAPA (IntAct/BioGRID) [PMID 26496610]; VDAC1 (IntAct/BioGRID) [PMID 17174955, 26344197]; VDAC2 (BioGRID) [PMID 26344197, 31536960]; VDAC3 (BioGRID) [PMID 26344197, 31536960].
ATP6V0D1 interacts with VMA21 (IntAct/BioGRID) [PMID 28514442, 33961781]; VMP1 (IntAct/BioGRID) [PMID 30833792]; YBX3 (BioGRID) [PMID 26344197].
ATP6V0D1 is in a complex with ATP6V0C (CORUM) [PMID 25002183]; ATP6V1A (CORUM) [PMID 25002183]; ATP6V1B2 (CORUM) [PMID 25002183]; AXIN1 (CORUM) [PMID 25002183]; LAMTOR1 (CORUM) [PMID 25002183]; LAMTOR2 (CORUM) [PMID 25002183]; LAMTOR3 (CORUM) [PMID 25002183]; LAMTOR4 (CORUM) [PMID 25002183]; LAMTOR5 (CORUM) [PMID 25002183]; PRKAA1 (CORUM) [PMID 25002183]; PRKAB1 (CORUM) [PMID 25002183]; PRKAG1 (CORUM) [PMID 25002183]; STK11 (CORUM) [PMID 25002183].